Organism: Homo sapiens
Source: miEAA, GO Annotations indirect mature

microRNAs (606):
hsa-miR-603, hsa-miR-3159, hsa-miR-3652, hsa-miR-9-5p, hsa-miR-1224-3p, hsa-miR-3915, hsa-miR-4728-5p, hsa-miR-670-3p, hsa-miR-591, hsa-miR-188-5p, hsa-miR-4647, hsa-miR-1471, hsa-miR-6804-5p, hsa-miR-4498, hsa-miR-3646, hsa-miR-3160-3p, hsa-miR-5001-5p, hsa-miR-582-5p, hsa-miR-5682, hsa-miR-6501-5p, hsa-miR-3919, hsa-miR-548av-3p, hsa-miR-34b-3p, hsa-miR-1307-3p, hsa-miR-211-5p,
hsa-miR-6757-3p, hsa-miR-2054, hsa-miR-24-3p, hsa-miR-185-3p, hsa-miR-302c-5p, hsa-miR-665, hsa-miR-300, hsa-miR-941, hsa-miR-616-5p, hsa-miR-5088-5p, hsa-miR-561-5p, hsa-miR-190a-3p, hsa-miR-371b-5p, hsa-miR-186-3p, hsa-miR-3163, hsa-miR-486-5p, hsa-miR-6716-3p, hsa-miR-96-5p, hsa-miR-361-5p, hsa-miR-4492, hsa-miR-3662, hsa-miR-4768-3p, hsa-miR-1226-5p, hsa-miR-30c-2-3p, hsa-miR-497-5p,
hsa-miR-548d-5p, hsa-miR-20a-5p, hsa-miR-888-5p, hsa-miR-4319, hsa-miR-5587-5p, hsa-miR-892b, hsa-miR-579-3p, hsa-miR-4256, hsa-miR-1914-3p, hsa-miR-5000-3p, hsa-miR-320a-3p, hsa-miR-1-3p, hsa-miR-367-5p, hsa-miR-342-3p, hsa-miR-218-2-3p, hsa-miR-541-5p, hsa-miR-8061, hsa-miR-519b-5p, hsa-miR-34a-3p, hsa-miR-5190, hsa-miR-26a-5p, hsa-miR-4714-5p, hsa-miR-30c-1-3p, hsa-miR-6866-5p, hsa-miR-873-5p,
hsa-miR-548aq-5p, hsa-miR-4283, hsa-miR-4695-3p, hsa-miR-6512-3p, hsa-miR-584-5p, hsa-miR-548j-5p, hsa-miR-4760-3p, hsa-miR-340-3p, hsa-miR-6894-5p, hsa-miR-182-5p, hsa-miR-8081, hsa-miR-3928-3p, hsa-miR-129-5p, hsa-miR-1266-3p, hsa-miR-4761-5p, hsa-miR-548k, hsa-miR-6869-5p, hsa-miR-711, hsa-miR-3934-5p, hsa-miR-4534, hsa-miR-25-3p, hsa-miR-1224-5p, hsa-miR-664a-3p, hsa-let-7c-3p, hsa-miR-302c-3p,
hsa-miR-520c-3p, hsa-miR-513b-3p, hsa-miR-4427, hsa-miR-526b-3p, hsa-miR-520h, hsa-miR-520e-3p, hsa-miR-3689b-3p, hsa-miR-3688-5p, hsa-miR-302f, hsa-miR-3664-3p, hsa-miR-302b-5p, hsa-miR-642b-5p, hsa-miR-216b-5p, hsa-miR-124-3p, hsa-miR-4753-5p, hsa-miR-7152-5p, hsa-miR-6754-3p, hsa-miR-548as-3p, hsa-miR-6780a-5p, hsa-miR-3135b, hsa-miR-624-5p, hsa-miR-520g-3p, hsa-miR-214-5p, hsa-miR-6790-3p, hsa-miR-4753-3p,
hsa-miR-29b-3p, hsa-miR-6078, hsa-miR-92a-3p, hsa-miR-6833-3p, hsa-miR-559, hsa-miR-7705, hsa-miR-500b-5p, hsa-miR-186-5p, hsa-miR-491-3p, hsa-miR-1825, hsa-miR-7855-5p, hsa-miR-329-3p, hsa-miR-200c-3p, hsa-miR-106b-5p, hsa-miR-449a, hsa-miR-216a-5p, hsa-miR-6836-5p, hsa-miR-520c-5p, hsa-miR-564, hsa-miR-4446-3p, hsa-miR-4295, hsa-miR-6083, hsa-miR-548h-5p, hsa-miR-376a-3p, hsa-miR-4731-5p,
hsa-miR-1279, hsa-miR-4491, hsa-miR-5691, hsa-miR-381-3p, hsa-miR-4717-5p, hsa-miR-6079, hsa-miR-1178-3p, hsa-miR-195-3p, hsa-miR-519a-5p, hsa-miR-619-5p, hsa-miR-548c-5p, hsa-miR-4724-5p, hsa-miR-519c-5p, hsa-miR-3189-3p, hsa-miR-551b-5p, hsa-miR-3150b-3p, hsa-miR-6734-5p, hsa-miR-3910, hsa-miR-553, hsa-miR-6849-3p, hsa-miR-4661-3p, hsa-miR-1261, hsa-miR-548bb-5p, hsa-miR-4732-3p, hsa-miR-6788-5p,
hsa-miR-6738-5p, hsa-miR-5589-5p, hsa-miR-17-5p, hsa-miR-22-3p, hsa-miR-212-5p, hsa-let-7f-1-3p, hsa-miR-106a-3p, hsa-miR-613, hsa-miR-410-3p, hsa-miR-5591-3p, hsa-miR-942-5p, hsa-miR-761, hsa-miR-6809-3p, hsa-miR-766-3p, hsa-miR-371a-5p, hsa-miR-302e, hsa-miR-885-3p, hsa-miR-616-3p, hsa-miR-4784, hsa-miR-769-3p, hsa-miR-6828-5p, hsa-miR-6799-5p, hsa-miR-10b-5p, hsa-miR-3622b-5p, hsa-miR-548n,
hsa-miR-548e-5p, hsa-miR-6835-3p, hsa-miR-1267, hsa-miR-130a-3p, hsa-miR-4282, hsa-miR-30a-5p, hsa-miR-450b-3p, hsa-miR-301b-5p, hsa-miR-6515-3p, hsa-miR-487b-3p, hsa-miR-4257, hsa-miR-576-5p, hsa-miR-513c-5p, hsa-miR-154-5p, hsa-miR-6878-3p, hsa-miR-6801-5p, hsa-miR-3619-5p, hsa-miR-376a-5p, hsa-miR-324-5p, hsa-miR-2114-5p, hsa-miR-6872-3p, hsa-miR-548y, hsa-miR-548g-3p, hsa-miR-5091, hsa-miR-506-3p,
hsa-miR-128-3p, hsa-miR-195-5p, hsa-miR-301a-5p, hsa-miR-630, hsa-miR-3162-3p, hsa-miR-8082, hsa-miR-127-5p, hsa-miR-3675-5p, hsa-miR-6800-5p, hsa-miR-5582-5p, hsa-miR-377-3p, hsa-miR-766-5p, hsa-miR-4695-5p, hsa-miR-340-5p, hsa-miR-548au-5p, hsa-miR-6847-5p, hsa-miR-1247-3p, hsa-miR-758-5p, hsa-miR-4423-5p, hsa-miR-5011-5p, hsa-miR-5187-3p, hsa-miR-4670-3p, hsa-miR-6785-5p, hsa-miR-548am-5p, hsa-let-7f-2-3p,
hsa-miR-4638-5p, hsa-miR-149-3p, hsa-miR-483-3p, hsa-miR-4698, hsa-miR-362-5p, hsa-miR-567, hsa-miR-5197-5p, hsa-miR-6750-5p, hsa-miR-5591-5p, hsa-miR-4270, hsa-miR-106a-5p, hsa-miR-1-5p, hsa-miR-203a-3p, hsa-miR-548ap-5p, hsa-miR-4284, hsa-miR-6504-3p, hsa-miR-5584-5p, hsa-miR-8054, hsa-miR-154-3p, hsa-miR-1273h-5p, hsa-miR-5189-3p, hsa-miR-424-5p, hsa-miR-4735-5p, hsa-miR-378a-5p, hsa-miR-362-3p,
hsa-miR-452-5p, hsa-miR-466, hsa-miR-548ar-5p, hsa-miR-302d-3p, hsa-miR-8485, hsa-miR-4643, hsa-miR-6866-3p, hsa-miR-4290, hsa-miR-155-5p, hsa-miR-30a-3p, hsa-miR-4326, hsa-miR-423-5p, hsa-miR-4762-3p, hsa-miR-5739, hsa-let-7b-3p, hsa-miR-4425, hsa-miR-513a-3p, hsa-miR-6822-5p, hsa-miR-545-3p, hsa-miR-431-5p, hsa-miR-6807-5p, hsa-miR-3130-5p, hsa-miR-6506-5p, hsa-miR-6837-3p, hsa-miR-514b-5p,
hsa-miR-301a-3p, hsa-miR-7977, hsa-miR-26b-5p, hsa-miR-516a-3p, hsa-miR-638, hsa-miR-200a-3p, hsa-miR-23b-3p, hsa-miR-548o-5p, hsa-miR-1298-5p, hsa-miR-522-3p, hsa-miR-185-5p, hsa-miR-137-3p, hsa-miR-221-3p, hsa-miR-6726-5p, hsa-miR-297, hsa-miR-5588-3p, hsa-miR-3137, hsa-miR-33b-5p, hsa-miR-3606-3p, hsa-miR-500b-3p, hsa-miR-504-3p, hsa-miR-29c-3p, hsa-miR-7849-3p, hsa-miR-147a, hsa-miR-4438,
hsa-miR-3152-3p, hsa-miR-1306-3p, hsa-let-7b-5p, hsa-miR-4656, hsa-miR-548av-5p, hsa-miR-4766-3p, hsa-miR-223-5p, hsa-miR-3973, hsa-miR-1303, hsa-miR-92a-1-5p, hsa-miR-203a-5p, hsa-miR-27b-3p, hsa-miR-3911, hsa-miR-4291, hsa-miR-664b-3p, hsa-miR-504-5p, hsa-miR-548a-5p, hsa-miR-4768-5p, hsa-miR-2681-5p, hsa-miR-6134, hsa-miR-5186, hsa-miR-6741-3p, hsa-miR-4505, hsa-miR-214-3p, hsa-miR-548v,
hsa-miR-3613-5p, hsa-miR-518f-5p, hsa-miR-3689d, hsa-miR-412-3p, hsa-miR-4482-5p, hsa-miR-519d-3p, hsa-miR-6779-3p, hsa-miR-1277-5p, hsa-miR-4520-3p, hsa-miR-1183, hsa-miR-2682-5p, hsa-miR-640, hsa-miR-3663-3p, hsa-miR-1972, hsa-miR-922, hsa-miR-5007-3p, hsa-miR-5787, hsa-miR-5696, hsa-miR-5089-5p, hsa-miR-491-5p, hsa-miR-6754-5p, hsa-miR-889-3p, hsa-miR-4489, hsa-miR-6802-5p, hsa-miR-96-3p,
hsa-miR-5690, hsa-miR-103a-3p, hsa-miR-224-3p, hsa-miR-3941, hsa-miR-3158-3p, hsa-miR-7973, hsa-miR-523-5p, hsa-miR-599, hsa-miR-374a-5p, hsa-miR-4307, hsa-miR-3924, hsa-miR-548ay-5p, hsa-miR-4775, hsa-miR-6132, hsa-miR-548at-3p, hsa-miR-4310, hsa-miR-2909, hsa-miR-4750-3p, hsa-miR-4797-5p, hsa-miR-223-3p, hsa-miR-33a-3p, hsa-miR-6883-3p, hsa-miR-219a-2-3p, hsa-miR-4426, hsa-miR-20b-5p,
hsa-miR-513c-3p, hsa-miR-6868-3p, hsa-miR-16-5p, hsa-miR-107, hsa-miR-9500, hsa-miR-4705, hsa-miR-656-3p, hsa-miR-532-3p, hsa-miR-548ay-3p, hsa-miR-105-5p, hsa-miR-4517, hsa-miR-646, hsa-miR-498-5p, hsa-miR-7976, hsa-miR-622, hsa-miR-764, hsa-miR-383-3p, hsa-miR-449b-5p, hsa-miR-433-3p, hsa-miR-4263, hsa-miR-4433a-3p, hsa-miR-548b-5p, hsa-miR-4772-5p, hsa-miR-6883-5p, hsa-miR-548ak,
hsa-miR-373-5p, hsa-miR-6851-5p, hsa-miR-526b-5p, hsa-miR-4789-3p, hsa-miR-7515, hsa-miR-6720-5p, hsa-miR-21-5p, hsa-miR-548t-3p, hsa-miR-548c-3p, hsa-miR-6871-3p, hsa-miR-920, hsa-miR-183-3p, hsa-miR-3922-5p, hsa-miR-7161-5p, hsa-miR-125b-5p, hsa-miR-6834-5p, hsa-miR-520d-3p, hsa-miR-3145-5p, hsa-miR-34a-5p, hsa-miR-6782-3p, hsa-miR-384, hsa-miR-505-5p, hsa-miR-140-3p, hsa-miR-375-3p, hsa-miR-4524a-3p,
hsa-miR-671-5p, hsa-miR-302b-3p, hsa-miR-150-5p, hsa-miR-4777-5p, hsa-miR-302d-5p, hsa-miR-3689a-3p, hsa-miR-5195-3p, hsa-miR-7157-5p, hsa-miR-518d-5p, hsa-miR-3916, hsa-miR-122-5p, hsa-miR-8087, hsa-miR-4300, hsa-miR-578, hsa-miR-6867-5p, hsa-miR-454-3p, hsa-miR-520a-3p, hsa-miR-494-3p, hsa-miR-762, hsa-miR-6761-5p, hsa-miR-145-5p, hsa-miR-181b-5p, hsa-miR-7853-5p, hsa-miR-670-5p, hsa-let-7e-5p,
hsa-miR-6859-5p, hsa-miR-222-3p, hsa-miR-501-3p, hsa-miR-449c-5p, hsa-miR-6838-5p, hsa-miR-4760-5p, hsa-miR-3134, hsa-miR-4518, hsa-miR-197-3p, hsa-miR-3125, hsa-miR-204-5p, hsa-miR-520b-3p, hsa-miR-6868-5p, hsa-miR-191-5p, hsa-miR-887-5p, hsa-miR-615-3p, hsa-miR-6077, hsa-miR-644a, hsa-miR-7-5p, hsa-miR-744-3p, hsa-miR-548ab, hsa-miR-6770-5p, hsa-miR-4430, hsa-miR-187-5p, hsa-miR-4657,
hsa-miR-4693-3p, hsa-miR-373-3p, hsa-miR-3685, hsa-miR-20b-3p, hsa-miR-548ad-5p, hsa-miR-3138, hsa-miR-29a-3p, hsa-miR-6856-3p, hsa-miR-548aa, hsa-miR-4436a, hsa-miR-3671, hsa-miR-4452, hsa-miR-548ap-3p, hsa-miR-153-5p, hsa-miR-2116-3p, hsa-miR-4305, hsa-miR-4789-5p, hsa-miR-98-3p, hsa-miR-15a-5p, hsa-miR-3666, hsa-miR-3154, hsa-miR-15b-5p, hsa-miR-502-3p, hsa-miR-3714, hsa-miR-218-5p,
hsa-miR-4694-3p, hsa-miR-378a-3p, hsa-miR-1185-2-3p, hsa-miR-30e-5p, hsa-miR-548i, hsa-miR-4713-5p, hsa-miR-8063, hsa-miR-6779-5p, hsa-miR-607, hsa-miR-34c-5p, hsa-miR-206, hsa-miR-518e-5p, hsa-miR-4441, hsa-miR-522-5p, hsa-miR-3689c, hsa-miR-155-3p, hsa-miR-125a-3p, hsa-miR-524-5p, hsa-miR-621, hsa-miR-129-2-3p, hsa-miR-1185-1-3p, hsa-miR-3161, hsa-miR-130b-3p, hsa-miR-211-3p, hsa-miR-548w,
hsa-miR-3184-5p, hsa-miR-5194, hsa-miR-372-5p, hsa-miR-302a-3p, hsa-miR-539-5p, hsa-miR-301b-3p, hsa-miR-7106-5p, hsa-miR-125a-5p, hsa-miR-205-5p, hsa-miR-5583-3p, hsa-miR-7847-3p, hsa-miR-4680-3p, hsa-miR-19b-3p, hsa-miR-548ae-5p, hsa-miR-885-5p, hsa-miR-93-5p, hsa-miR-7154-3p, hsa-miR-4666a-3p, hsa-miR-8064, hsa-miR-372-3p, hsa-let-7a-3p, hsa-miR-34b-5p, hsa-miR-877-5p, hsa-miR-7151-3p, hsa-miR-891a-3p,
hsa-miR-6805-3p, hsa-miR-4252, hsa-miR-624-3p, hsa-miR-4635, hsa-miR-1296-5p, hsa-miR-1266-5p, hsa-miR-345-3p, hsa-miR-3194-3p, hsa-miR-512-5p, hsa-miR-512-3p, hsa-miR-8071, hsa-miR-660-5p, hsa-miR-4662b, hsa-miR-335-3p, hsa-miR-767-5p, hsa-miR-193b-3p, hsa-miR-3133, hsa-miR-1236-3p, hsa-miR-6821-3p, hsa-miR-548u, hsa-miR-363-3p, hsa-let-7a-5p, hsa-miR-590-3p, hsa-miR-548as-5p, hsa-miR-765,
hsa-miR-1179, hsa-miR-30b-3p, hsa-miR-526a-5p, hsa-miR-200b-3p, hsa-miR-511-3p, hsa-miR-519d-5p

microRNA set: response to organic substance (GO:0010033)
